pyrimidine dimer repair by nucleotide-excision repair
Candida parapsilosis CDC317, Gene Ontology annotations

The repair of UV-induced T-T, C-T, and C-C dimers by the recognition and removal of the damaged DNA strand from the DNA helix as an oligonucleotide. The small gap left in the DNA helix is filled in by the sequential action of DNA polymerase and DNA ligase.

Identifier: GO:0000720
Parent terms: is a nucleotide-excision repair; is a pyrimidine dimer repair
Aspect: biological process
Evidence codes: IEA electronic annotation

Genes annotated directly (1):
- RAD16 (DNA repair protein): acts upstream of or within, IEA
